Organism: Homo sapiens
Source: DSigDB
Evidence: approved drug, PubChem bioassay activity

Targets (3):
- CACNA1G (calcium voltage-gated channel subunit alpha1 G)
- CACNA1H (calcium voltage-gated channel subunit alpha1 H)
- CACNA1I (calcium voltage-gated channel subunit alpha1 I)

Compound: ethosuximide
